# Incisor macrodontia

Organism: Homo sapiens
Source: Human Phenotype Ontology gene annotations

Increased size of the incisor tooth.

Genes with this phenotype in their diseases (4):
- ABCC9 (ATP binding cassette subfamily C member 9): intellectual disability and myopathy syndrome (OMIM:619719, 4/6)
- CTCF (CCCTC-binding factor): CTCF-related neurodevelopmental disorder (OMIM:615502, 1/4)
- KCNK9 (potassium two pore domain channel subfamily K member 9): Birk-Barel syndrome (ORPHA:166108, frequent)
- PURA (purine rich element binding protein A): PURA-related severe neonatal hypotonia-seizures-encephalopathy syndrome due to a point mutation (ORPHA:438216, occasional)

Further genes annotated to more specific terms (13):
- TBC1D24 (TBC1 domain family member 24)
- VPS13B (vacuolar protein sorting 13 homolog B)
- BRF1 (BRF1 general transcription factor IIIB subunit)
- CACNA1I (calcium voltage-gated channel subunit alpha1 I)
- GRIA3 (glutamate ionotropic receptor AMPA type subunit 3)
- ATP6V1B2 (ATPase H+ transporting V1 subunit B2)
- COL11A1 (collagen type XI alpha 1 chain)
- FARS2 (phenylalanyl-tRNA synthetase 2, mitochondrial)
- PACS2 (phosphofurin acidic cluster sorting protein 2)
- GJA1 (gap junction protein alpha 1)
- BRD4 (bromodomain containing 4)
- MAU2 (MAU2 sister chromatid cohesion factor)
- KCNMA1 (potassium calcium-activated channel subfamily M alpha 1)

Identifier: HP:0011081
Synonyms: Increased width of incisor
Parent terms: is a Macrodontia; is a Abnormal incisor morphology
Child terms with annotated genes: Macrodontia of permanent maxillary central incisor (14)
